Set: EFO21
Species: Homo sapiens
Database: Harmonizome dataset Achilles Cell Line Gene Essentiality Profiles
Description: disease: cystoadenocarcinoma (Cell Line Ontology, CLO_0002892)
Set type: cell line
Association: gene-cell line associations by sensitivity of cell line to gene knockdown
Measurement: relative cell proliferation

Increased fitness (404):
ZNF141 COX7B2 CDA ENC1 SLC26A1 CWF19L1 CXCL1 DHX36 IRF6 POLR2H CPQ SLC39A13 SERPINA2 MDM2 TNPO3 SERPINB2 ANXA1 ACTL8 RASAL1 RSPO3 ANOS1 ZNF714 NTSR2 CNBP ASMTL
ZNF496 KRT24 HPGDS FASN ADSS1 HAL ADAMTS1 FXYD1 PIK3R1 SRPRB PRPF6 TBC1D25 AIF1L KLHL4 DRG2 ARAP3 OR3A2 F2 ZNF16 ARSB PTRH2 ARID1A SLC2A1 PPWD1 FAHD1
TULP4 GIPR TSC22D3 PTPN1 ZBTB33 DLAT ATG4B TNFRSF19 PTGER3 TRPM1 ZNF800 USP32 STIL NINJ1 EFEMP1 RNF212 IFNA14 SMAD4 SRGAP3 BCL7A CUL1 KRT19 GYS2 IFNA5 UGT2B28
EPS15L1 KIF5B LYPLA1 PRKACA OXCT1 FOXI1 STX12 EGFR SLC4A8 POLB FBXO11 TP73 SCN11A EBP SCARA3 PADI3 NPTN TFAP2A FGFR1 TAS2R10 ATP10A PEX1 ZNF117 BCAS2 CCL8
NME4 PPARGC1B SNAPC2 PKD2L2 CHI3L1 IFNA4 IFT57 KCNJ4 RNF130 FBXL5 CELSR1 SLC26A6 PRSS12 SMS PDK2 SLC25A15 PGAM1 MAN2B2 SLC25A12 ZNF860 SUGT1 PLXNA1 PSMD2 TWF1 CLK3
PLSCR2 PYCR2 ATXN7 LRP4 PLSCR1 LIPH NME6 SLC25A4 MECP2 SULT1C2 ZNF124 ZNF322P1 NPC1 CACNA2D3 GJA9-MYCBP LAMA3 NMNAT3 PLK2 RAB11A AGAP3 ANXA4 TNFAIP8 TBC1D9B SERPING1 RAP2A
CACNA2D1 SLC1A7 PISD DYNLL1 TRIB3 CDK4 GDPD2 PREPL ARID4A CAPN2 PSMD14 GABPB1 PTBP3 RGR ZNF707 PFKFB3 PDE6D ATCAY GCLC WT1 IL4R CTU1 PDE4DIP SPR NRP2
AKR7L GNB1L RNF20 CPNE3 CAPN12 IFNK IKZF4 RB1 KCNA6 TSHZ1 AKAP3 CD209 IFNA21 APOA5 OR51T1 PTBP1 PNPLA8 LUZP4 ATP6V1B1 GAL SMARCA4 PROC IDI1 PARP14 TAS2R20
ST6GALNAC4 CNTRL IGF2BP1 GPX5 ATPAF2 ATN1 RAPGEF4 NAE1 MS4A7 ZNF708 TUSC2 SSH3 HMGCS2 DGKQ ACVRL1 STX6 FGG TIMP3 SMARCE1 INKA2 S100A3 THPO LIPE GRIA2 CDH3
OR5AU1 RASL11B STAT6 HIC1 TUBB8 HOXA6 EPCAM HIBADH GALNT13 GPR78 ADCY3 AGPAT2 PAICS ARPC5 C11orf24 EME1 AP3M2 AQP3 TRIM23 KLF15 GSS SMARCB1 CCNDBP1 ARHGAP20 UGDH
ZNF788P KLK12 ZNF696 PFN4 ADAMTSL4 NOG RBP2 TSPOAP1 SNTB1 SCN5A SLC16A5 GDF11 FGF21 OR51F2 MTM1 OR6B3 ZNF8 CST11 TRIM45 KLK15 HCAR2 BRD1 TCEA1 TNFSF15 RAB19
DCN BHMT2 IL17RC KNDC1 SMARCC1 INSM1 KDM4A LYRM2 ACBD3 MMP13 CD109 RGS11 ZNF599 AADAT DAG1 NDOR1 UHMK1 TPK1 PTGER2 PLPPR2 LRP12 IGFBP6 MED26 POLR2K SLC25A23
TRIM36 OR4K17 KPNA3 PGRMC2 CTR9 ERI1 MAP3K12 IRAG2 ZNF253 IGF2R LSAMP RAB17 HHEX PGK2 AGPS RAB5B INSR CD7 BST1 KIF5A SAR1B ETNK1 IRF2BP1 NDUFA1 DNAH5
FGD4 ZNF93 PCDHA8 PBX1 NGB RNF148 EMD ZNF613 SORBS1 TASP1 APEX1 LGI1 PRCP MTHFD1L MYL12A PITRM1 LEO1 ST8SIA1 PRDX3 BTK URM1 POU3F4 USP6 LYZL1 FECH
SLC35H1 GLS2 RNH1 NELL1 RPP25 DLK2 API5 IMPG2 ELAC1 GRK5 EXO1 CSF1 RIC8B TLE3 RASD2 WNT10B CCL25 MKRN3 CX3CL1 UBE2D1 HDAC7 ADRA1B PCCA DHTKD1 STS
IFNA16 BBS1 CLEC3B OPN5 ADCK5 ACTR3B GMPR AP3D1 SPTAN1 CLNS1A LYPLAL1 ADGRD1 GATAD2A SLC35D4 SAP30L FGD1 RAB23 BIRC2 OR1S1 KHSRP MAN1A1 TXNDC8 SLC25A27 AMY2A RPS6KB1
ERBIN ENAH DDX52 MXI1

Decreased fitness (481):
FBXW7, LIPM, FBXO15, KLK11, H2AC6, HSPA14, WEE1, CTSG, ERH, FKBP1A, ALG10B, VPS37A, TMED10, HNRNPH1, COPS5, TRIM50, SAE1, KAT14, HGS, AHCYL1, CBLL1, TIRAP, H2AC25, GNGT2, NUP155,
CCNG1, TPTE, NXF3, MELTF, RBX1, SLC6A18, ATP6V0C, TFG, PRTN3, CYP2A6, DYNLT3, H2AX, TSG101, RRM2, DDX47, POLR2F, USP17L5, MMP23B, PLAGL1, USP5, PRKD1, DDX49, U2AF2, MRPS21, EPHA6,
PPP1R7, RDH10, AK1, TOPORS, RPS11, ZNF197, CLDN18, ARHGAP29, SP5, LIG1, IL7R, SNRNP27, ARF1, HNRNPA2B1, ZNF213, RPL7, SNRPD2, CDK2, UBAP1, RPS15, HRAS, MAGED1, CPSF1, KCNE4, NR1H2,
CNP, NPEPPS, CHD9, CHST1, TSPO, TWIST2, CBLB, NANP, EIF3H, CTCF, RABGGTA, DMTF1, TSSK3, PIAS3, VCP, RNF213, NAPA, KCNT2, ELOB, TM9SF3, GPS1, BRD4, GDF10, EIF3F, DPYS,
SRRM2, MDH1B, H2AC12, KLF13, RPL31, BCL2L2-PABPN1, UBA1, EIF4A3, GPR75, PHB2, MMP23A, PDCL3, MFHAS1, SOX4, SNRNP70, PSMA3, PPP1R16B, PAPOLA, CYB5R3, BAG2, HMGB2, PIAS4, RBM19, CLEC4D, RPS8,
NDUFB2, SF3A3, TLE5, RPSA, AFG3L2, COPS8, PAX8, PLOD1, KCTD6, JAK3, ELMO3, MMP21, CHD2, SNW1, NOTCH3, ZNF146, CPSF2, PCYOX1, NDUFA5, SF3A2, IGFBP4, RPS3A, GRK2, RPS9, PPFIA2,
FBXO34, GPX4, CNOT7, RFC2, TMOD1, NEK2, MXRA5, IL31RA, PPP1R14C, SDR9C7, SFSWAP, RUVBL2, RPL32, PDCD6IP, SUPT5H, PABPN1, QARS, GK2, ZNF282, CCT6A, IL18, WARS1, GREB1, CLCA3P, MSH2,
TFDP3, NPC2, ZKSCAN1, POT1, MEN1, STK38L, MICU1, EGR2, H2AC7, UBE2F, RPSA2, ZNF514, CHRFAM7A, RPL37, PDSS1, PABPC1, PSMC3, POM121C, NUMA1, PRKX, HCK, BCCIP, ELOC, ABHD2, CHUK,
BMP2, ARPC4, IFNGR1, IGF1R, RNF181, SF3A1, FXYD7, NAA15, PNPLA5, ARPC4-TTLL3, SUPT16H, TRMT1, LIN52, TATDN2, DNAJB4, DDX31, HTT, ZFP36L2, DNAJB11, FGF17, ALPG, MCHR2, HTR1D, PSMA6, CNGB3,
CCL26, INPP5D, ZNF398, NEDD4, NUP214, SLC9A5, PDHB, MCM5, LUC7L, SEC62, RRM1, LEP, RUVBL1, CADM3, PRKG2, CKAP5, SET, EBF2, RAB11FIP5, ATP5PO, FPR3, GRK1, ALG5, RPN1, GJA5,
MELK, BRCA1, SAG, DGKA, MAPKAPK5, CEBPA, NEDD8, ADPRHL1, SLC39A1, COTL1, NME5, ADAM12, CELA1, PSMC5, ATOH7, SRCAP, H2AC20, HMGCS1, SLC4A7, HDGFL3, TRIM6, EDF1, LIMK2, UIMC1, CCNB1,
FAM13A, NAMPT, DTX2, ZNF623, ATP5PD, ZNF334, RBM10, HNRNPK, OSR2, ZNF77, CHEK1, KRTAP23-1, PRDM11, CBL, LRRK2, STK35, INHBC, MRPL12, SDR16C5, OIP5, PKHD1, PSKH1, PMPCA, EIF2B2, NDUFA2,
INTS4P2, DDX21, INTS4P1, NR3C1, SBNO1, PPIA, PIK3CB, NOD2, LYRM7, RASSF3, CHI3L2, MTMR14, UBE2I, CBX4, COX7C, LYAR, B4GALNT4, HBE1, IGBP1, POC1A, TCEAL1, NDUFB10, PSMD9, SSX2, ADAMTS3,
MAP6, PUF60, SLC35A4, U2AF1, RPSAP9, PRPH2, CACNA1F, UBL4B, HABP2, COPS2, C1QBP, UBC, ITGAV, USP39, SNRPF, GMPS, RYBP, HNF1B, HMGB1, ATP5F1D, RBM26, CAPZB, SDHD, TRIP4, UFC1,
TERF1, DKK3, THRA, DTNB, ADGRL2, CD96, U2AF1L4, SLC39A4, IRX5, HLA-DQB2, SLC7A2, SUMO2, ARHGEF3, MAFF, ADCK1, RRN3, ACO2, MSC, SSBP4, HOXC13, PROKR2, POLD1, BCOR, FOXD4L4, RAB14,
THBS1, SOX18, ARF4, CNGA1, STYX, TEAD1, UQCRC1, EGR3, PMM1, PHF5A, TPSG1, S100A10, H2AJ, CALML4, FOXH1, AZIN1, GBA1, HARS2, BTF3L4, NOS2, EXOSC9, MAX, ANKRD29, RAD52, SLC15A2,
ARL9, TRIM31, PSMB7, UGT2A1, INTS4, TRPM4, LYVE1, CCNI, H2BC11, SERPINA6, EGR1, PCDHB10, NDUFV1, NFIC, TRPV6, SMU1, MRM2, ZNF423, PTPN12, ZCCHC13, UBR2, TICAM2, TMEM126B, RGS4, ZC3H13,
GNE, NDUFS7, BPGM, BEGAIN, ZSCAN4, AGBL2, H3C4, INTS6, ADH1B, OXCT2, LMNB1, USP13, RHBDD2, UBQLNL, YWHAE, PLAGL2, GNAL, ZNF436, PRKAB2, KARS1, FABP1, RHBDD3, PRDM16, ATP5PB, DHRS4L2,
CCND2, BUB1B, LOC93432, VARS1, ANKRD49, PRKD3, UBE2L3, NCBP1, EWSR1, VEZF1, PBX2, GRAP, DEFB1, OCRL, SNU13, ADGRF1, HSD17B10, ZNF500, HOXB4, USP14, SH3TC1, THOC7, IL13, TFAP2E, RB1CC1,
MCM2, CDKL1, GFOD2, YBX1, CXCL6, NUP54
